# negative regulation of epidermal cell differentiation

Organism: Homo sapiens
Source: Harmonizome dataset GO Biological Process Annotations
Set type: biological process
Association: gene-biological process associations from curated gene annotations
Measurement: association by literature curation

Any process that stops, prevents, or reduces the frequency, rate or extent of epidermal cell differentiation. (Gene Ontology, GO_0045605)

Genes (11):
- MSX2 (msh homeobox 2)
- HES1 (hes family bHLH transcription factor 1)
- REG3A (regenerating family member 3 alpha)
- TP63 (tumor protein p63)
- REG3G (regenerating family member 3 gamma)
- DLL1 (delta like canonical Notch ligand 1)
- HOXA7 (homeobox A7)
- GDF3 (growth differentiation factor 3)
- SRSF6 (serine and arginine rich splicing factor 6)
- GRHL2 (grainyhead like transcription factor 2)
- EZH2 (enhancer of zeste 2 polycomb repressive complex 2 subunit)

Link: http://amigo.geneontology.org/amigo/term/GO:0045605
